Organism: Homo sapiens
Source: Harmonizome dataset TISSUES Text-mining Tissue Protein Expression Evidence Scores
Set type: tissue
Association: protein-tissue associations from automated text-mining of biomedical literature
Measurement: association by text-mining

Genes (27):
- MUSK (muscle associated receptor tyrosine kinase)
- EDC4 (enhancer of mRNA decapping 4)
- CACNA1A (calcium voltage-gated channel subunit alpha1 A)
- NMT1 (N-myristoyltransferase 1)
- CST7 (cystatin F)
- NECTIN1 (nectin cell adhesion molecule 1)
- RBPJ (recombination signal binding protein for immunoglobulin kappa J region)
- ATIC (5-aminoimidazole-4-carboxamide ribonucleotide formyltransferase/IMP cyclohydrolase)
- OMG (oligodendrocyte myelin glycoprotein)
- GJB6 (gap junction protein beta 6)
- RFXANK (regulatory factor X associated ankyrin containing protein)
- CAMP (cathelicidin antimicrobial peptide)
- AP1M2 (adaptor related protein complex 1 subunit mu 2)
- RYR1 (ryanodine receptor 1)
- AP2M1 (adaptor related protein complex 2 subunit mu 1)
- JMJD6 (jumonji domain containing 6, arginine demethylase and lysine hydroxylase)
- NCOA1 (nuclear receptor coactivator 1)
- MPIG6B (megakaryocyte and platelet inhibitory receptor G6b)
- NTS (neurotensin)
- VIM (vimentin)
- GSTM1 (glutathione S-transferase mu 1)
- INS (insulin)
- REL (REL proto-oncogene, NF-kB subunit)
- JUN (Jun proto-oncogene, AP-1 transcription factor subunit)
- SCARB2 (scavenger receptor class B member 2)
- SLC2A1 (solute carrier family 2 member 1)
- CD36 (CD36 molecule (CD36 blood group))

Gene set: extensor digitorum communis
A muscle on the back of the forearm that extends the fingers and wrist. (BRENDA Tissue and Enzyme Source Ontology, BTO_0001343)
